microRNA set: ubiquitin ligase complex
Species: Mus musculus
Database: miEAA, miRPathDB GO Cellular component mature

microRNAs (4):
- mmu-miR-532-5p
- mmu-miR-496a-3p
- mmu-miR-135b-5p
- mmu-miR-135a-5p
